# Hemeralopia familial

Organism: Homo sapiens
Source: Enrichr library Rare Diseases AutoRIF ARCHS4 Predictions
Set type: genes associated with a disease
Resource: https://amp.pharm.mssm.edu/geneshot/

Genes (200):
HELB, LHFPL5, HNF4A, RGR, FMO3, CYP4A11, MCF2L2, IYD, CLMN, NPFFR1, FAM47E, ACSM5, WHAMMP3, BTBD19, UGT2B7, ACSM2A, FBXO15, ODF2L, GTF2IP7, SPATA6L, RP11-124L9.2, ABCC6, POTEC, MOGAT3, AKR1B15,
HCAR1, SLC14A2, CYP4F11, ZNF26, RLBP1, TPH2, ZBTB8B, B4GALNT2, CCDC122, ZNF670-ZNF695, RASEF, MTRFR, TMEM182, ADAM32, CCDC169, ATP9B, MPV17L, PPIAL4G, RP5-1000K24.2, ACOT11, RP11-749H20.3, RP11-536C10.3, MAT1A, C4BPB, SHISA9,
ERVW-1, ASB3, RP11-568K15.1, GABPB2, CYP3A5, SCIN, NOPCHAP1, TCF23, LPIN3, TEX35, AC156455.2, SLC27A5, SLC25A16, CCL16, ECHDC2, TEX9, ALDH2, AGXT, GLIPR1L2, ASPA, EPPIN, ADH6, PCARE, SRD5A1, RCVRN,
ALDH1L1, PLIN5, DYNAP, C2orf81, TRAPPC3L, GNAT1, BHMT2, STARD9, HNRNPA1P54, INO80C, AL023806.1, MLXIPL, KCNV1, SLC35E3, NXNL2, TRIM73, TMEM45A, SPTLC3, USH2A, ANKS4B, EYS, CDKL5, RILPL1, OLA1P3, ADH4,
MIPOL1, CA5A, ZNF37A, CYP2C9, EPB41L4A, ZC3H11D, C5AR2, ACKR2, ABCA6, MYORG, ABCA9, INTU, SLC27A1, FAM228B, KCNE4, WTIP, UGT1A1, A1CF, SERPINA10, FAM241A, CCDC30, NEDD4, PDE6A, CFAP69, ATXN3,
CCDC125, MORN3, TTC7B, HSD17B2, BDH1, GSG1, TMEM212, TCAF2, PTPN3, RP11-455G16.1, TIGD1, SCLY, AC008072.1, IGFL4, HTN1, RDH16, ZNF280D, RPS6KA5, KYNU, ABCG5, MST1, RP11-10O17.1, ACACB, MYLK3, ZNF471,
SEC16B, CYB5R5, GPX3, RPAP2, TMPRSS6, SLC22A25, TBC1D8, SULT1B1, PIPOX, FRK, GSTO2, AP002962.1, NUPR1, ATP10B, AP4S1, PLG, HSD17B13, ACSM2B, CLN5, IMPG1, UPB1, EFCAB6, BORCS8, TMT1A, TCTN1,
RP11-153M7.3, KCNMB1, ADAMTSL3, KLB, RGN, CYSLTR1, GHR, ALPK1, PKD1L2, DCDC1, APOL4, A1BG, SZT2, RBP3, TSLIG3C, KIAA1328, FAM221A, EFCAB12, WDPCP, RP11-307A17.2, CPN2, FMO5, TOGARAM2, KIAA2012, PCSK6
